ZNF207 (zinc finger protein 207)
Homo sapiens, ChEA3 tissue library, hematopoietic

Content: genes co-expressed with the factor in samples of this tissue

Co-expressed genes (300):
AC007064.29, RP11-803A13.1, AC013268.4, VN1R5, NPAP1P7, RP11-1166P10.7, SLC25A36P1, RP1-298M8.1, HNF4GP1, OR52L2P, OR5V1, TAF1C, TRGJP2, MRGPRX2, RP11-56H16.1, RP11-136I13.1, RP5-965K10.3, RAD54L, EXOSC2, LIAT1, ZMYM3, TRGJP1, TRIQK, RP3-407E4.2, HMGB3P8,
ZBTB3, TYSND1, CDC42EP3P1, AC008694.2, ANP32CP, H3P38, RTN3, CROT, BTF3P7, CSNK1A1, MPHOSPH10, THEM6, DUX4L34, RP5-1163L11.2, CENPUP2, FKBP4P7, TPRX1, RPEL1, ATP13A4, ARL2BPP6, PGAM5P1, XXBAC-BPG32J3.20, MYO5A, ZNF687, SPANXC,
RP1-313L4.4, PKHD1L1, RPS20P2, DPH3, AC112229.6, GPX1P2, RP11-341N2.5, TRBJ2-6, MED11, CTNNB1, GTF2IP3, GPAT2, TMF1, TMEM139, CBX5, E2F3, RAD17P2, GLS, ERVW-2, RPSAP70, RP11-43D4.2, TRIM74, TRBJ2-7, LLFOS-48D6.2, MILR1,
RPL36P16, RP11-439M15.1, ERC1, PSMF1, TGM6, PHLDA2, FABP5P3, MYOD1, ZDHHC12, CUL1P1, SPA17P1, CTD-2302E22.1, OR13E1P, SRBD1, IGHJ6, HNRNPA1P16, RPSAP38, TRIM43B, MTARC1, AC138744.2, GTF2IP9, OR13F1, EFNB3, CTA-242H14.1, RP11-443I9.1,
ZFP57, C4orf51, AC079325.5, ZNF581, AL354822.1, CTD-2651B20.2, MTND3P5, ZNF680P1, MSX2P1, OR5H14, CDCA7, RP11-240B13.2, AC097711.1, CIMIP4, POLR1F, EXOC7, RP11-481A20.10, ZNF561, XXBAC-BPGBPG24O18.1, RP11-191L9.5, YBX1P10, RPS6KA3, NPM1P49, TRIM65, TRPV6,
DDX24, BRD8, NKTR, RP1-37M3.8, HECTD1, TMEM121, ADGRE2, TAMM41, RALB, TXNDC17, AC083822.2, CCNB3, MSL2, RP11-809N8.6, FRAT2, RSL24D1P3, SCAND3P1, OR5B15P, ERICH1, RUNX2, RP11-466G12.2, RAB8A, RP11-640N20.1, RGP1, AC009060.1,
CEACAM5, RP11-69M1.3, YJU2, UHRF2P1, SH3GLB1, ARHGAP11A, PJA2, NCR3LG1, IL24, ITPR2, RP11-360A9.3, RP11-829H16.1, CDC73, ZSCAN32, CCDC87, CTD-2336H13.1, POLI, INTS4, FXYD2, OPN1SW, RP3-399J4.4, OSGIN1, GPR162, CLASP1, GIPC2,
ROCK1, TRGC2, SLC22A17, RP11-356I18.1, RNF212B, IPCEF1, RP5-1099D15.1, CDC14A, ATF4P4, RBM7, REPS1, RP11-141P6.1, AKIRIN1P1, TRAPPC9, RPS4XP9, ERAS, TOP1P1, MORC3, RPL36AP35, NCAPG, HFM1, RP11-123C21.2, CDIPT, RAPGEF5, TRGC1,
COL24A1, RPL23AP50, CTD-2206G10.2, RP11-301G23.1, RLN1, MTND5P26, ZNF587, PRR11, JAGN1, ASB17, ETV6, CCDC126, P2RY8, SREK1, RPP40, RP11-574K11.27, SLC5A1, METTL23, SDCCAG8, ARSLP1, OVOL2, ACTBP12, RP11-510I6.2, FZD10, KCTD15,
RP11-344H11.5, RRP9, RNF38, RP11-66N5.2, MTMR14, ANXA2R, RP11-89K10.2, SARAF, UPP2, DMAP1, GSTCD, UTP15, RP1-276J11.2, TMED10P2, ZNF852, DUX4L46, TOP2A, HENMT1, NUP88, AHCYP3, RSRC2, SEC31A, FLT3, AC124914.3, RP11-62E14.2,
HMGB1P41, TOB1, OTUD4, TIA1, RIBC2, RP11-345J4.3, STARD4, SATB1, RIMBP3C, RP11-471L13.3, SMTNL1, AC069154.4, NPM1P37, HHIPL2, TMEM150C, ABHD18, MINDY4, CKS1BP7, SRSF6, AC011380.8, ATP8B4, PRAMEF31P, HSPB1P2, CAPZA1, RP11-443B9.1,
OR13C5, RP4-583P15.14, OLFML1, PAIP2B, CTD-3105H18.18, PABPC1L2A, E2F5, RP11-793H13.12, ZNF830, AP000769.1, PSMD7, ACTG1P22, ZNF776, AL049829.1, TMSB15B, ESYT2, NOSTRIN, IGHVII-74-1, KBTBD11-OT1, AGAP9, RP11-488L18.4, ARB2A, HOXB3, EZH2, ATG9B
